# retromer, cargo-selective complex

Organism: Saccharomyces cerevisiae S288C
Source: Gene Ontology annotations
Aspect: cellular component
Evidence codes: IBA biological aspect of ancestor; IEA electronic annotation; IMP mutant phenotype; IPI physical interaction

The trimeric subcomplex of the retromer, believed to be closely associated with the membrane. This trimeric complex is responsible for recognizing and binding to cargo molecules. The complex comprises three Vps proteins in both yeast and mammalian cells: Vps35p, Vps29p, and Vps26p in yeast, and VPS35, VPS29 and VPS26A or VPS26B in mammals.

Genes annotated directly (3):
- PEP8 (retromer subunit PEP8): part of, IMP PMID:9700157; IBA
- VPS29 (retromer subunit VPS29): part of, IPI with VPS35 PMID:9700157
- VPS35 (retromer subunit VPS35): part of, IPI with VPS29 PMID:9700157; IEA

Identifier: GO:0030906
Synonyms: cargo-selective retromer subcomplex; retromer complex, inner shell; retromer CSC; retromer, cargo recognition complex; retromer, CRC
Parent terms: is a membrane protein complex; part of retromer complex
